autophagosome membrane docking (GO:0016240)
Rattus norvegicus, miEAA, GO Annotations indirect mature

microRNAs (3):
rno-miR-1-3p, rno-miR-181d-3p, rno-let-7a-5p
